# hypermethioninemia

Organism: Drosophila melanogaster
Source: Alliance of Genome Resources disease annotations
Evidence codes: IEA electronic annotation

An amino acid metabolic disorder that involves an excess of the amino acid methionine, in the blood. This condition can occur when methionine is not broken down properly in the body.

Associated genes (1):
- Sam-S (S-adenosylmethionine Synthetase): implicated via orthology, IEA based on MAT1A (Hsa)

Further genes annotated to more specific terms (5):
Adk1 Adk2 Adk3 Ahcy Gnmt

Identifier: DOID:0050544
Synonyms: deficiency of methionine adenosyltransferase; Hepatic Methionine Adenosyltransferase Deficiency; Hypermethioninemia, Isolated Persistent; MAT1A-RELATED CONDITION; MAT DEFICIENCY; MAT I/III DEFICIENCY
Parent terms: is a amino acid metabolic disorder
Child terms with annotated genes: glycine N-methyltransferase deficiency (1); hypermethioninemia due to adenosine kinase deficiency (3); hypermethioninemia with deficiency of S-adenosylhomocysteine hydrolase (1)
